# Impairment of oral perception

Organism: Homo sapiens
Source: Enrichr library Rare Diseases AutoRIF ARCHS4 Predictions
Set type: genes associated with a disease
Resource: https://amp.pharm.mssm.edu/geneshot/

Genes (200):
SLC66A2, OTC, ASL, KNG1, ITIH2, C4B, CFB, SIGLEC1, ADH1A, ASGR2, NINJ1, TF, AGXT, GYS2, MBL2, F11, SERPINF2, GRN, C8B, LILRB4, SAA4, HNF4A, AADAC, C1QC, C1QA,
ABCC6, PSAP, MAT1A, ABCG8, FGB, BAAT, TMEM63B, EPHX1, ORM1, PLG, HAO1, LAMP1, CYP2E1, UGT2B10, INHBC, OGFR, GLYCTK, RP4-608O15.3, CD68, HGFAC, BCL3, ACSM2A, GPR84, F2, AMPD3,
MLXIPL, RP5-966M1.6, CYP2C8, POR, HGD, ACSM2B, MST1P2, SLC22A1, UGT2B4, FTCD, ADH6, CREG1, C4A, PAH, SEC16B, ARG1, INSIG1, MMP19, GRINA, GAA, PFKFB3, ANGPTL3, SLC22A7, G6PC1, CYP2C18,
NECTIN2, F5, CYP4F2, A1CF, NUCB1, ARHGEF10L, SQOR, RNF19B, DPYS, PRODH2, FGL1, ACSL1, IRAK2, AGT, SDS, SPSB1, TDO2, AFM, TMEM176A, FLVCR2, UROC1, OSGIN1, FCGRT, PLAUR, FMO5,
BHMT2, HPR, ITIH4, STAB1, HSD17B6, NR1H4, AMBP, SEPHS2, ZC3H12A, RAB20, CPB2, SERPINC1, SERPINA1, IL1RN, APOA5, ALB, C4BPA, CYP27A1, C5, UGT1A4, C8A, SLCO1B1, VTN, CYP8B1, HNMT,
CEBPB, TNIP1, GJB1, F9, MAN2B1, TMEM82, APOC1, APOC4-APOC2, SLCO2B1, HPN, SPHK1, SERPIND1, RBP4, SLC38A3, ACAA1, ANG, APOH, NR1I2, AKR1C4, FTL, PROC, ANPEP, PON1, ICAM1, C3,
KHK, FABP1, MST1, ASGR1, CFHR2, APOC2, TMPRSS6, HP, APOC3, HRG, SRC, HPX, CFHR5, XXBAC-BPG116M5.17, TM4SF5, TMBIM1, SLC28A1, CYP4F12, MTND4P20, TOM1, UGT2B7, CYP4A11, CTSZ, F7, FGG,
MGAT1, ACSM5, ENTPD5, ABCB4, ABCD1, HPD, SLC2A2, SLC15A3, TICAM1, ITIH3, ABCG5, SELENOP, IER3, PCK2, C2, EHD1, FGA, GRAMD1A, SERPINA4, SEMA4G, ITIH1, ORM2, CYP2C9, F12, ALDH4A1
